uc003fir
Homo sapiens, LncTarD

Positively regulated targets (1):
- CCL5 (C-C motif chemokine ligand 5): Pre-eclampsia, transcriptional regulation, cell proliferation(-);cell migration(-); PMID 30527126
